# Primary Hypothyroidism

Organism: Homo sapiens
Source: DisGeNET, all sources
Class: Disease or Syndrome

Score 0.3 or more (3):
TRHR, TSHB, SLC30A10

Score 0.1 to 0.3 (3):
CTNS, DDOST, STAT1

Score below 0.1, mostly text-mined (13):
FSHR NKX2-1 TPO TSHR HT CTLA4 GH1 GNAS SLC26A4 PSMB9 BRD2 VEGFA SLCO1C1

UMLS: C4316995
